Signature: Leukemia_Teuffel04_132genes
Species: Homo sapiens
Database: GeneSigDB
Description: Supplemental Table D: 132 probe sets discriminating all TEL-AML1 positive patients from all samples without distinct cytogenetic alterations; 19 probe sets also appearing in supplemental Table C are marked by an asterix  (*indicates coincidence with supplemental Table C; n=19)
Tissue: Leukemia
Study organism: Human
Platform: affy_U133A
Source paper: PMID 15257931, SuppTableD1

Genes (112):
- AC093668.1
- ACAT1 (acetyl-CoA acetyltransferase 1)
- ACOT7 (acyl-CoA thioesterase 7)
- ADGRE2 (adhesion G protein-coupled receptor E2)
- AK1 (adenylate kinase 1)
- ALG12 (ALG12 alpha-1,6-mannosyltransferase)
- ALOX5 (arachidonate 5-lipoxygenase)
- ANO1 (anoctamin 1)
- ANXA2 (annexin A2)
- ANXA2P2 (annexin A2 pseudogene 2)
- AP1S2 (adaptor related protein complex 1 subunit sigma 2)
- APP (amyloid beta precursor protein)
- ARHGAP29 (Rho GTPase activating protein 29)
- ARHGAP32 (Rho GTPase activating protein 32)
- ARHGEF4 (Rho guanine nucleotide exchange factor 4)
- BCL3 (BCL3 transcription coactivator)
- BIRC7 (baculoviral IAP repeat containing 7)
- CBFA2T3 (CBFA2/RUNX1 partner transcriptional co-repressor 3)
- CDKN2AIP (CDKN2A interacting protein)
- CLIC5 (CLIC family member 5)
- CPVL (carboxypeptidase vitellogenic like)
- CRADD (CARD and death domain containing adaptor protein)
- CREBL2 (cAMP responsive element binding protein like 2)
- CRMP1 (collapsin response mediator protein 1)
- CSF2RB (colony stimulating factor 2 receptor subunit beta)
- CTNND1 (catenin delta 1)
- CUX1 (cut like homeobox 1)
- CYB5R2 (cytochrome b5 reductase 2)
- DAPK2 (death associated protein kinase 2)
- DCHS1 (dachsous cadherin-related 1)
- DNAH9 (dynein axonemal heavy chain 9)
- DSC2 (desmocollin 2)
- DSC3 (desmocollin 3)
- DYRK4 (dual specificity tyrosine phosphorylation regulated kinase 4)
- ENPP4 (ectonucleotide pyrophosphatase/phosphodiesterase 4)
- EPAS1 (endothelial PAS domain protein 1)
- EPOR (erythropoietin receptor)
- FARP1 (FERM, ARH/RhoGEF and pleckstrin domain protein 1)
- FBN2 (fibrillin 2)
- FCGRT (Fc gamma receptor and transporter)
- GAK (cyclin G associated kinase)
- GBA3 (glucosylceramidase beta 3 (gene/pseudogene))
- GCLM (glutamate-cysteine ligase modifier subunit)
- GLG1 (golgi glycoprotein 1)
- GM2A (ganglioside GM2 activator)
- GREB1 (growth regulating estrogen receptor binding 1)
- GTF3A (general transcription factor IIIA)
- H1-0 (H1.0 linker histone)
- HMG20A (high mobility group 20A)
- IDI1 (isopentenyl-diphosphate delta isomerase 1)
- IFRD2 (interferon related developmental regulator 2)
- IFT140 (intraflagellar transport 140)
- IQGAP2 (IQ motif containing GTPase activating protein 2)
- ITPR1 (inositol 1,4,5-trisphosphate receptor type 1)
- JAG1 (jagged canonical Notch ligand 1)
- KCNN1 (potassium calcium-activated channel subfamily N member 1)
- KDM4B (lysine demethylase 4B)
- KIAA0930 (KIAA0930)
- KIF5B (kinesin family member 5B)
- LTA4H (leukotriene A4 hydrolase)
- MDK (midkine)
- ME2 (malic enzyme 2)
- MPZL1 (myelin protein zero like 1)
- MRPS33 (mitochondrial ribosomal protein S33)
- MYO10 (myosin X)
- NIT2 (nitrilase family member 2)
- NMT2 (N-myristoyltransferase 2)
- NRN1 (neuritin 1)
- NUP210 (nucleoporin 210)
- OSBPL1A (oxysterol binding protein like 1A)
- PCLO (piccolo presynaptic cytomatrix protein)
- PHF2 (PHD finger protein 2)
- PHYH (phytanoyl-CoA 2-hydroxylase)
- PIAS3 (protein inhibitor of activated STAT 3)
- PIK3C3 (phosphatidylinositol 3-kinase catalytic subunit type 3)
- PPA1 (inorganic pyrophosphatase 1)
- PRKCB (protein kinase C beta)
- PTP4A3 (protein tyrosine phosphatase 4A3)
- PTPN6 (protein tyrosine phosphatase non-receptor type 6)
- PTPRK (protein tyrosine phosphatase receptor type K)
- PXDC1 (PX domain containing 1)
- RGL1 (ral guanine nucleotide dissociation stimulator like 1)
- RIMS3 (regulating synaptic membrane exocytosis 3)
- RIOX2 (ribosomal oxygenase 2)
- RIPOR1 (RHO family interacting cell polarization regulator 1)
- RNF24 (ring finger protein 24)
- RP5-1068H6.3
- RUBCNL (rubicon like autophagy enhancer)
- RYBP (RING1 and YY1 binding protein)
- S100A6 (S100 calcium binding protein A6)
- SDC2 (syndecan 2)
- SLC25A46 (solute carrier family 25 member 46)
- SMAD1 (SMAD family member 1)
- SMARCA4 (SWI/SNF related BAF chromatin remodeling complex subunit ATPase 4)
- SORD (sorbitol dehydrogenase)
- SOX11 (SRY-box transcription factor 11)
- SRSF10 (serine and arginine rich splicing factor 10)
- STAG3 (STAG3 cohesin complex component)
- TBC1D9 (TBC1 domain family member 9)
- TCFL5 (transcription factor like 5)
- TEX261 (testis expressed 261)
- TLE3 (TLE family member 3, transcriptional corepressor)
- TMEM185B (transmembrane protein 185B)
- TNS1 (tensin 1)
- TSPYL5 (TSPY like 5)
- UBE2E3 (ubiquitin conjugating enzyme E2 E3)
- VDAC1 (voltage dependent anion channel 1)
- VGLL4 (vestigial like family member 4)
- WDFY3 (WD repeat and FYVE domain containing 3)
- YLPM1 (YLP motif containing 1)
- ZFHX3 (zinc finger homeobox 3)
- ZNF3 (zinc finger protein 3)
